# endothelial tube lumen extension

Organism: Homo sapiens
Source: Gene Ontology annotations
Aspect: biological process
Evidence codes: IGI genetic interaction; IMP mutant phenotype

Any endothelial tube morphogenesis process by which the tube is increased in length.

Genes annotated directly (2):
- RHOA (ras homolog family member A): acts upstream of or within, IGI with STARD13 PMID:20208559
- STARD13 (StAR related lipid transfer domain containing 13): acts upstream of or within, IGI with RHOA PMID:20208559; IMP PMID:20208559

Identifier: GO:0097498
Parent terms: is a endothelial tube morphogenesis
